positive regulation of attachment of spindle microtubules to kinetochore
Drosophila melanogaster, Gene Ontology annotations

Any process that activates or increases the frequency, rate or extent of the attachment of spindle microtubules to the kinetochore.

Identifier: GO:0051987
Synonyms: up regulation of attachment of spindle microtubules to kinetochore; up-regulation of attachment of spindle microtubules to kinetochore; upregulation of attachment of spindle microtubules to kinetochore
Parent terms: is a positive regulation of chromosome segregation; is a regulation of attachment of spindle microtubules to kinetochore
Regulates: positively regulates attachment of spindle microtubules to kinetochore
Aspect: biological process
Evidence codes: IBA biological aspect of ancestor

Genes annotated directly (1):
- CG9135 (uncharacterized protein): involved in, IBA
